Organism: Homo sapiens
Source: Enrichr library DisGeNET
Set type: genes associated with a disease
Resource: https://www.disgenet.org

Genes (25):
TNPO3, AGTR1, MMEL1, ABCB1, GNB3, OPRM1, TNFSF15, GNAS, AAAS, SNCA, HEXB, OPRD1, DBH, IL12RB1, POU2AF1, CAV1, COQ2, AGT, CYP11B2, IRF5, SPIB, ATP7A, ACE, ELP1, IL12A

Set: Hypotension, Orthostatic
